Organism: Homo sapiens
Source: Gene Ontology annotations
Aspect: biological process
Evidence codes: IBA biological aspect of ancestor; IDA direct assay; IEA electronic annotation

Genes annotated directly (2):
- PNP (purine nucleoside phosphorylase): acts upstream of or within, IDA PMID:16964310 | involved in, IDA PMID:23438750; IBA
- XDH (xanthine dehydrogenase): involved in, IDA PMID:1619276; IEA

GO term: inosine catabolic process
The chemical reactions and pathways resulting in the breakdown of inosine, hypoxanthine riboside, a nucleoside found free but not in combination in nucleic acids except in the anticodons of some tRNAs.
Identifier: GO:0006148
Synonyms: inosine breakdown; inosine catabolism; inosine degradation
Parent terms: is a inosine metabolic process; is a purine ribonucleoside catabolic process
